# TG(18:1(11Z)/20:4(5Z,8Z,11Z,14Z)/20:3n6)

Organism: Homo sapiens
Source: Harmonizome dataset HMDB Metabolites of Enzymes
Set type: metabolite
Association: protein-metabolite associations by manual literature curation
Measurement: association by literature curation

Genes (34):
APOA1, APOA4, APOA5, APOB, APOC3, APOE, CD36, CEL, CES1, CETP, CPT1A, CPT1B, CPT2, DGAT1, DGAT2, LIPA, LIPC, LIPE, LIPF, LIPG, LPL, MGLL, MOGAT1, MOGAT2, MOGAT3,
MTTP, P4HB, PLB1, PNLIP, PNLIPRP1, PNLIPRP2, PNPLA3, PNPLA4, SLC27A1

Link: http://www.hmdb.ca/metabolites/HMDB49480
